GO term: xanthophyll cycle
Species: Arabidopsis thaliana
Database: Gene Ontology annotations
Description: A cyclic series of interconversions involving three xanthophylls, violoxanthin, antheraxanthin, and zeaxanthin. The xanthophyll cycle is involved in regulating energy dissipation in light harvesting complex II.
Identifier: GO:0010028
Parent terms: is a xanthophyll metabolic process
Aspect: biological process
Evidence codes: IBA biological aspect of ancestor; IEA electronic annotation; IMP mutant phenotype

Genes annotated directly (3):
- NPQ1 (non-photochemical quenching 1): acts upstream of or within, IMP PMID:10588066 | involved in, IEA; IBA
- AT2G21860 (violaxanthin de-epoxidase-like protein): involved in, IEA
- ANTR2 (Major facilitator superfamily protein): acts upstream of or within, IMP PMID:25557369
